Phenotype: Fluctuations in consciousness
Species: Homo sapiens
Database: Human Phenotype Ontology gene annotations
Description: Changes in one's level of awareness and responsiveness to their environment.
Identifier: HP:0007159
Parent terms: is a Reduced consciousness

Genes with this phenotype in their diseases (21):
- SNCA (synuclein alpha): Lewy body dementia (OMIM:127750)
- MT-TW (mitochondrially encoded tRNA tryptophan): MELAS (ORPHA:550, frequent)
- MT-TQ (mitochondrially encoded tRNA glutamine): MELAS (ORPHA:550, frequent)
- MT-CO3 (mitochondrially encoded cytochrome c oxidase III): MELAS (ORPHA:550, frequent)
- MT-ND4 (mitochondrially encoded NADH dehydrogenase 4): MELAS (ORPHA:550, frequent)
- MEN1 (menin 1): Insulinoma (ORPHA:97279, frequent)
- YY1 (YY1 transcription factor): Insulinoma (ORPHA:97279, frequent)
- SNCB (synuclein beta): Lewy body dementia (OMIM:127750)
- MT-CO1 (mitochondrially encoded cytochrome c oxidase I): MELAS (ORPHA:550, frequent)
- MT-TF (mitochondrially encoded tRNA phenylalanine): MELAS (ORPHA:550, frequent)
- MT-TS1 (mitochondrially encoded tRNA serine 1 (UCN)): MELAS (ORPHA:550, frequent)
- MT-ND1 (mitochondrially encoded NADH dehydrogenase 1): MELAS (ORPHA:550, frequent)
- SLC25A13 (solute carrier family 25 member 13): Citrullinemia type II (ORPHA:247585, frequent)
- MT-ND5 (mitochondrially encoded NADH dehydrogenase 5): MELAS (ORPHA:550, frequent)
- MT-TH (mitochondrially encoded tRNA histidine): MELAS (ORPHA:550, frequent)
- MT-TS2 (mitochondrially encoded tRNA serine 2 (AGU/C)): MELAS (ORPHA:550, frequent)
- MT-CO2 (mitochondrially encoded cytochrome c oxidase II): MELAS (ORPHA:550, frequent)
- MT-ND6 (mitochondrially encoded NADH dehydrogenase 6): MELAS (ORPHA:550, frequent)
- ALAD (aminolevulinate dehydratase): Porphyria due to ALA dehydratase deficiency (ORPHA:100924, occasional)
- GBA1 (glucosylceramidase beta 1): Lewy body dementia (OMIM:127750)
- MT-TL1 (mitochondrially encoded tRNA leucine 1 (UUA/G)): MELAS (ORPHA:550, frequent)
